glycolipid catabolic process
Rattus norvegicus, Gene Ontology annotations

The chemical reactions and pathways resulting in the breakdown of glycolipid, a class of 1,2-di-O-acylglycerols joined at oxygen 3 by a glycosidic linkage to a carbohydrate part (usually a mono-, di- or tri-saccharide).

Identifier: GO:0019377
Synonyms: glycolipid breakdown; glycolipid catabolism; glycolipid degradation
Parent terms: is a glycolipid metabolic process; is a lipid catabolic process; is a carbohydrate derivative catabolic process
Child terms with annotated genes: galactolipid catabolic process (4); glycosphingolipid catabolic process (16)
Aspect: biological process
Evidence codes: IEA electronic annotation; ISO sequence orthology; ISS sequence or structural similarity

Genes annotated directly (1):
- Naga (alpha-N-acetylgalactosaminidase): involved in, ISS; IEA; ISO

Further genes annotated to more specific terms (17):
- Lct (lactase)
- Neu4 (neuraminidase 4)
- Neu2 (neuraminidase 2)
- Gba2 (glucosylceramidase beta 2)
- Arsa (arylsulfatase A)
- Hexb (hexosaminidase subunit beta)
- Neu3 (neuraminidase 3)
- Pnliprp2 (pancreatic lipase related protein 2)
- Glb1 (galactosidase, beta 1)
- Gba3 (glucosylceramidase beta 3)
- Psap (prosaposin)
- Gla (galactosidase, alpha)
- Galc (galactosylceramidase)
- Gm2a (ganglioside GM2 activator)
- Neu1 (neuraminidase 1)
- Hexa (hexosaminidase subunit alpha)
- Gba1 (glucosylceramidase beta 1)
